OCILY19
Homo sapiens, Harmonizome dataset CCLE Cell Line Gene Expression Profiles

cell line derived from haematopoietic_and_lymphoid_tissue (Cancer Cell Line Encyclopedia)

Set type: cell line
Association: gene-cell line associations by differential expression of gene across cell lines
Measurement: gene expression by microarray

High expression (691):
ELFN2, SDK2, KDM3A, MADCAM1, HMHB1, GPR146, RUNDC1, SEPTIN9, PPP1R18, POFUT4, MTFP1, BAG6, NRN1, CMTM2, NRM, PCBP1, HK2, DAGLB, INTS15, RPTOR, ZNF318, GBE1, ANKZF1, CLK3, NRF1,
CRAMP1, CD72, GRAMD1A, CIAO3, OTUD1, IPMK, SCAF8, TBC1D30, TRABD, EGLN1, SNRK, SH2D4B, ADARB2, FER1L5, LCN8, FCMR, IGLV1-40, NXN, SYNE3, TUBA8, SHISAL2A, PARP16, INPP5D, TERT, BRD1,
BCL11A, RPL13, POLH, TCF3, ZNF282, YEATS2, SOX7, RCSD1, MYLIP, SF1, SRF, CCDC107, SAMTOR, NGLY1, BAHCC1, ZNF26, DYRK3, GANC, S1PR4, ARID1B, MIOS, BEND5, DGKD, SCARNA2, EGR4,
NR3C1, LOC100131496, ZNF184, RASD1, PASK, ZKSCAN4, PPIL4, DARS1, MOB3A, TRIM13, FUT7, RSL1D1, IER2, CHST15, LAT2, PBX2, CREBBP, LRRC8C, EHMT2, CXCR4, PTPRE, BTN2A1, DTNBP1, SUN2, RASGRP2,
ZNF395, GLRA3, SASH3, TCL1B, RAG1, SP2, PDCD7, STK38, ARRDC2, HNRNPF, LOC100129476, RB1, TRIM27, BCR, FAM193A, UHRF2, ELFN1, PATL1, ZFP36L2, MLXIP, FANCE, GH1, RBM22, ZNF160, DNMT3A,
WTAP, IGHV3-72, TMEM18, SIT1, GPSM1, UAP1L1, ZSCAN2, CMTM1, ABHD17B, FGF22, IKBKB, FLI1, PRSS55, POLR1H, STARD9, BLNK, F13A1, RNF44, LINC00494, CTCF, MEF2D, PWRN2, DIPK1B, TP53, CALHM6,
APEX1, ABT1, FCHO1, ZNF263, RP1L1, RPL10L, RMP64, CDT1, LILRA2, TESK1, LOC100507634, ZNF653, KAT6A, SF3A1, MAD1L1, LOC253573, ZHX2, ZZEF1, CYTH2, PHLPP1, NARF, NAT10, HLX, LSM2, MEF2A,
TVP23A, PLEKHA2, MTMR14, FBXO42, CILK1, DDX41, HIVEP2, RNF169, MFNG, RPL28, FBXO41, RAPGEF1, VPREB1, PTPRCAP, MAML2, WASF2, MYH7, SPP2, CRYBB2P1, TMEM39B, LOC389906, UBXN1, ZNF654, ZNF548, LAPTM5,
ZNF436, HCG11, MEX3C, LINC00163, ARL11, ZBTB3, CCDC174, INO80, MPG, ABHD15, NELFA, HLA-E, MYPOP, PRKX, LYL1, SNHG7, H1-3, SMC6, TEX13A, RSBN1, ITGAD, SH2D3C, UBASH3B, DAXX, HMGB4,
RPS23, ALKAL2, PATZ1, TBCC, TJAP1, GNG7, TET3, DDX54, MTUS2, TFEB, GAB1, ALDOC, RCBTB2, SNHG29, NOB1, FNTA, ETV6, ZNF608, GRK2, TAF8, ZNF202, RBM15B, SNHG15, LOC100130458, UIMC1,
LOC155060, SELENOO, CD19, PFKFB4, POLR3D, KDM7A, JMJD6, SOCS2, KLF16, MKNK2, SNX2, MAP1S, DTX1, MTF2, POLDIP3, SMNDC1, ZNF777, PALS2, SART1, APBB1IP, HPS4, PIM3, TMEM204, HASPIN, LOC100505564,
RGS16, KDM4B, HOOK3, ARHGEF7, TICRR, PGM1, EGFL7, REDIC1, ELMO1, PYHIN1, SP1, SMAD7, MKRN1, CASC3, PPP1R3A, STIM2, WIPI2, UTRN, HCG26, ZNF217, LOC100506107, LINC00427, MDM4, GIMAP4, SCMH1,
ALDH5A1, SYF2, MXI1, DNTT, ZNF586, CD52, IGLV2-14, PABIR1, RNF208, PDE4C, YPEL1, C12orf42, PRKD2, CCND3, CLIP2, AHDC1, NUP153, EMCN, ZKSCAN8, GBP4, SLC25A38, IKZF5, LCN10, TMEM268, SGF29,
RNF38, PPP1R10, ATXN2L, FAM186A, MDC1, CLK1, TRIM38, ZBED4, ZNF792, POLR1D, ZNF84, ASB12, HLA-DPA1, REXO1, PEX6, HLA-DQB1, RBM38, PARP11, DEPP1, CPNE2, ARL8B, EBF1, SBF1, BRPF1, FHIT,
ZNF549, PER2, RANBP9, ZBTB39, LYRM4, TBP, ZNF821, IGBP1, ZNF771, ASXL2, RPUSD4, WHAMM, CMTM7, ABHD18, BICRA, RPS11, FRMD1, TTBK2, TTC7A, KPLCE, MMS19, TBC1D10C, CEBPD, RGS1, ATF6B,
CRTC2, SNRNP200, RBM10, KAT8, GPR78, FOXK1, RLF, TAB2, PDK1, FBXW4P1, GNB1L, NFYA, GCNA, ARHGAP25, ZNF22, RASAL1, ISL2, LMO2, TSPAN14, ZCCHC7, CREB1, HMGN4, ICOSLG, BTNL2, NOP53,
JARID2, TOP2B, CSRNP1, PRPF8, NRIP1, KIAA2013, SFMBT1, ZFTA, SNORA68, GAS7, RNF214, CATSPER3, DOT1L, CLEC2B, EPOP, TPT1, IMPDH2, RAD52, UBE2I, C15orf61, KMT2E, P2RY8, NCBP3, PDLIM1, PRKDC,
BTBD2, NIBAN3, FBXO31, AKAP8L, MAFK, PALD1, EIPR1, CD9, MAP2K5, SMR3A, CDCA7, H4C5, PRP4K, KDM6B, RBM33, CDCA7L, EIF3D, DOK3, BHLHE40, FAM216A, EIF3L, B3GNT2, CCNG2, LILRB1, TECRL,
RIPOR2, EPC1, RASSF1, ANKRD37, IGLL1, CSGALNACT1, MYB, WRNIP1, PARVB, EEF2, IFNG, NEU3, MSI2, N4BP3, MIR210HG, MRPS27, INSIG2, PHF1, PRPF3, UBE2R2, PDE4B, RAD54L2, RACK1, ADNP, C12orf76,
HLA-DRA, PTGER4, GAB2, HSPA6, EDEM1, KDM5A, PLEKHO1, GARIN6, KDM5B, H4C2, PPP3CC, LOC340017, LOC645188, CCL25, LEMD2, CSN2, TAF5, CBLL1, ST8SIA4, LOC100133039, DCTN4, DDHD2, FKBPL, NOA1, PLD6,
MRPL44, GABPB1, LATS1, PAG1, BRF1, LAIR1, BRF2, LINC00445, RBM5, SNRNP48, AADACL2, ZNF581, HERC3, ZNF764, SMIM26, CYBC1, DNAJB1, DENND4B, DCANP1, KDM2B, CNPY3, PA2G4, LILRB2, PLA2G2F, ZNF490,
SMARCC2, AFM, SNORA64, DENND6B, LOC100507217, GZMA, MEP1B, TCP11, PHF2, SLC25A6, BNIP3L, CHD2, HLA-DPB1, RYBP, LOC100506354, TAPT1, BRD4, DDN, ZCCHC3, RAG2, DNAJC27-AS1, PTBP1, WEE1, RUBCNL, ZNF787,
ATXN7L2, DMBX1, KLHL6, FNIP1, MSH6, DCP1A, USP28, GPR3, ZC3H12D, NIN, SCARF1, DEF6, DHPS, HDAC7, PHACTR1, SNN, CCNI, RAB17, KDM3B, BTF3P11, RNF138, SAP30, PDE6C, CMTR2, MIOX,
ZNF766, IL17RA, PNCK, SF3A2, PIK3C2B, CCNB1IP1, BYSL, XYLT1, ZNF473, FBRSL1, ELK3, PHRF1, BCL2, CDK13, XPNPEP2, NR2C2, MOB2, SRRM1, PAN3, KLHL24, PSD4, BTN2A2, SNRPA, GPX7, PCIF1,
UBE2D3, RPS14, PHF11, ZAP70, ATP8A2, C1orf87, ZNF296, SEMA4D, IL16, COX19, CHERP, TUBB, RNF111, PER1, RNF175, RBM3, RPAP1, GID4, VGLL4, LRRC8C-DT, FANCF, BACH2, RNASET2, PAN3-AS1, EPB41L4A-AS1,
PARVG, NFATC3, MTERF4, CCDC117, FAM53B, ZNF479, NAB2, FGF11, MGC34800, CUL9, GEMIN4, SMARCA4, DNAJC14, RNF166, BLOC1S4, SPATA45, RNF135, VWCE, OFD1, ATP5MC2, SMCP, FAM234B, A1BG-AS1, ZBTB2, CNBP,
HDHD5, ZNF776, ZC3HAV1L, WIPF1, FLT1, BMP2K, N4BP2L1, CROCCP2, CCDC88C, RFX3, SNORA74A, PPP2R3B, ARLN, ERGIC1, CREBRF, ZSCAN29, USP19, MSL1, MLLT10, PHOSPHO1, TAF7, FKBP15, GNA13, ZNF579, WFDC10A,
GLDC, TPGS1, ANKMY1, LY6G5B, ZNF12, HSPA1B, ING1, ZDHHC18, ZRSR2, WDSUB1, SIRT1, SPINDOC, AGBL3, FAM162A, IRF1, LPIN2

Low expression (252):
SPPL2A, DSTN, C1GALT1C1, ZNF77, B3GNT8, RARS2, PRDX5, TTPAL, WARS1, SELENOW, ATP6AP2, ECE1, SNRNP27, STARD8, ICMT, CLSTN3, MIR22HG, PXMP4, POP5, BMPR1A, NACC2, NXPH1, LRP1B, TOGARAM2, UNC50,
GIPC1, CPEB4, ZBTB7B, ATPSCKMT, CHST8, PLEKHA5, KERA, RPN2, FPGT, PRPS1L1, TTC23, ZCCHC14, PIGK, NMT2, TMBIM1, TOM1L1, ATP2C1, ORMDL2, S1PR2, ZFYVE28, GNPDA1, YOD1, NPY1R, UFL1, HNRNPLL,
TRIM42, TSLIG1, MTTP, UBLCP1, SMAD5-AS1, ZNF778, GPRASP1, CDC50A, BBS4, SPATA13, SCFD1, NBEAL1, RAPH1, JKAMP, GALNT10, GGCX, PDLIM5, DCLRE1A, PALS1, FKBP2, NBR1, ID1, GRIN2D, LINC01587, SVIL,
AGK, NECTIN1, PACRG, NQO2, PSMD1, SRXN1, VPS45, DEXI, KRABD4, RER1, SLC2A6, NDST1, BSN, EXD1, CYB5D2, PSMA3, LOC283335, CTSV, AURKAIP1, RAB1A, KCNJ10, LOC646762, TEAD4, COPB2, VAMP3,
BLZF1, MYO1C, PIP4K2C, RPS6KC1, PHOX2B, CCDC158, TGM6, CEMP1, SRRM3, PEX11A, DBNDD1, SLC22A24, CLTC, POLR3B, ERGIC2, IMPACT, ZNF503-AS2, FIBP, CREB3L2, ARMCX5-GPRASP2, B9D1, LOC100506446, YES1, SDF4, RIN1,
ZNF234, UEVLD, NFS1, CETN2, TMEM230, NQO1, PECR, PICK1, MORN4, RTN4IP1, UBASH3A, LOC100652768, ACADVL, SPSB2, SMUG1, TRAV22, TRIQK, PLD3, RTL8A, MAPDA, IQCF6, FAN1, POMGNT1, ACOT11, RARS1,
ASPH, EBI3, SENP8, SNPH, LCMT2, HSP90B1, UNC13B, ATG5, PRR19, SDF2L1, TANC1, WDR35, VPS25, EXT1, CCDC24, CATSPER1, SYNGR3, LGMN, LIN7B, ZCRB1, PIK3R2, INGX, MORN2, CNIH2, TPMT,
COQ3, ACAD9, CERS6, EIF5B, HEATR6, KRTAP4-11, TSPAN10, ABHD11, CAPN8, DNAJB11, CFAP54, ANXA7, VPS29, TMEM141, COMMD8, HSD11B1, ATP6V1D, FAM161B, PEG3-AS1, PTGR2, PINK1, NDFIP1, DCUN1D1, DLGAP3, MYO6,
ANXA5, OTUD7B, PLEKHN1, ANXA2P1, ACSL3, NIBAN2, KLHL27, ROGDI, TINAG, DNAJC10, BTBD3, LOC146513, MEG3, PRKCZ, NEURL1, RTL5, CTAGE11P, LOC1720, PVR, CCNC, PEX7, CYB5A, LYRM2, CRY1, NCKAP1,
TXNRD3, TMEM147, RTL8C, PDZD2, SH3D19, EFNA2, TIMM17A, PSEN2, ATP6V0A1, GPHN, C1orf122, ARHGEF12, CMA1, GGT7, PIMREG, KIAA0513, RELN, CASKIN2, NDUFS6, IFI27L2, GPRASP3, TRPM4, AMZ2P1, LRP12, MANEA,
PLCXD3, CEP170B
